ZNF229 (zinc finger protein 229)
Homo sapiens, ChEA3 tissue library, muscle

Content: genes co-expressed with the factor in samples of this tissue

Co-expressed genes (300):
SLFN12, RAB8B, ZMPSTE24, EXOC1, SAR1A, FAS, FAM114A1, CALHM5, RBM45, RECQL, ACSL4, AP3B1, SPTLC1, WASHC4, TWF1, ANKIB1, SLC9D1, TMED7, GOLGA5, SYT11, SPART, CFAP97, ARFIP1, ZFP28, SEC22B,
SLFN5, RP11-686D22.3, ADAM10, TRIM34, FRMD6, TCP11L1, RAB22A, STX6, VPS4B, ADAM9, TMED2, SLC39A9, TMX1, TMX3, MGAT2, EVC2, UTP25, ACAP2, IRAK4, HIF1A, ATL3, WDFY1, CLMP, CALU, FAP,
GALNT5, STAM2, TMED7-TICAM2, SNX14, FAM111A, ITGB1, ZDHHC20, STX2, APH1B, GPR176, AC009237.8, UHRF2, TMOD3, PDGFC, PARP4, GCNT1, DNAJC14, DYRK3, DPYD, TRAM1, SGPP1, NECTIN3, DNAJC3, AC093616.4, SLC25A43,
EIF2AK4, MYOF, CSNK1G3, IFNWP19, RAP1GDS1, GOLM2, SMURF2, ANO10, SLC44A1, SGTB, DSE, RCN3, UBA6, STK17A, SOAT1, RRAS2, GNS, DSTNP1, SLC41A2, ATP6V1A, SCARB2, SMIM15, ARFGAP3, FKBP9, AHR,
DNAJB14, ANKRD13A, ACTR3, PLA2R1, SGMS2, MOB1A, TBK1, KLHL5, ARPC5, POLH, TBC1D19, PAFAH1B2, STAMBPL1, SLC39A6, HPS3, BBS7, ADAMTS6, SEC22C, SERPINB8, GTF2H1, SLC71A2, P4HA2, VPS41, BICC1, ANXA1,
WDR36, HEXB, LMAN1, LPAR1, DYNC2H1, ETAA1, DPP4, COPB1, STAT2, RP2, GNB4, MCFD2, ZNF699, COPB2, TIGD6, GALNT4, FKTN, MYO1E, SEC31A, SNX7, IKBIP, ASCC3, DSEL, ANTXR2, TMEM263,
SLC2A10, ARHGAP12, YES1, PRSS23, ADSS2, ALCAM, GTF2E2, NECAP2, IQGAP1, TRAM2, IFIT5, FBN1, SERINC3, CDC50A, VCF1, AC090094.1, PI4K2B, EDEM3, GLIPR1, PRKAA1, TMEM248, CRIM1, YIPF5, ARSJ, HERC4,
RAB23, CHIC2, ARMC9, PTGFR, EIF5A2, ARB2A, TMEM181, BBS10, ZNF845, B3GNT9, SNX6, VEGFC, MYO1B, TOPORS, ZNF112, ANXA5, LRRC17, HFE, HRH1, ZSCAN20, RP11-366M4.11, SEC23A, ANKRD42, LLNLR-285B5.1, RPS6KC1,
CSNK1G1, GNG12, ATP6V1C1, JRKL, CRK, NSMAF, TRPV2, TMTC3, DOCK7, RARS1, BBS12, MVP, CCIN, GOPC, IFI16, DDR2, TMF1, SEL1L, DNAJC13, EMC1, EVC, TNPO1, SLC35A5, STT3A, ABI1,
TMSB10, FAM91A1, PIGK, LIMA1, GNAI3, BCAT1, NUDT18, ACSL3, MINPP1, HPS5, CASP4, PSEN1, ITPRIPL2, CD63, PSMD5, IFT80, SLC39A11, TUT7, STK17B, CARD6, ATP10D, GPX8, PIGN, EPS8, CMTM6,
SLC35B3, UAP1, SLC38A2, TMEM184C, MYO5A, PSORS1C1, BBS9, PIGCP1, SUMF1, FNDC3B, TMEM50A, B2M, MANEA, SOCS4, ZBTB41, NBN, HTR7P1, TMEM165, SLC7A11, PDCD1LG2, IMPACT, IFT70A, EDEM2, UBASH3B, KLHL36,
ZNF300, CTTN, TMEM59, NIBAN2, DPY19L1, CEP164, EXT2, TTC8, CDYL2, SRPX2, SOCS5, STXBP5, TIPE3, ERLEC1, L3HYPDH, TMEM43, ATP11C, WDR11, LCA5, PARN, PHF11, MBD2, SLC71A1, VGLL3, PSD3
